ciliopathies
Homo sapiens, Harmonizome dataset GeneRIF Biological Term Annotations

Set type: biological term
Association: gene-biological term associations from literature-supported statements describing functions of genes
Measurement: association by literature curation

Genes (19):
ZNF423 NPHP1 INPP5E RP2 TMEM231 CEP290 CEP164 FAM161A PDE6D DYNC2I1 FTO DCDC2 MRE11 TTC21B RPGRIP1L NEK8 TCTN1 KIF7 WDR19
